MIEF1 (Homo sapiens): relations recorded in MSigDB transcription factor motif sets

MIEF1 has its expression controlled by HNF4A; RORA.